Organism: Homo sapiens
Source: Harmonizome dataset HMDB Metabolites of Enzymes
Set type: metabolite
Association: protein-metabolite associations by manual literature curation
Measurement: association by literature curation

Genes (34):
CD36, MGLL, LIPE, CPT2, LIPG, DGAT2, LIPF, APOA5, CETP, APOE, APOB, SLC27A1, LPL, MTTP, CEL, CPT1A, APOC3, CES1, APOA4, MOGAT2, PNPLA4, PNLIPRP1, MOGAT1, PNLIP, P4HB,
PLB1, LIPC, PNLIPRP2, APOA1, MOGAT3, PNPLA3, LIPA, DGAT1, CPT1B

Gene set: TG(20:4(5Z,8Z,11Z,14Z)/18:2(9Z,12Z)/22:2(13Z,16Z))
Link: http://www.hmdb.ca/metabolites/HMDB54178
